# Miller Fisher syndrome

Organism: Homo sapiens
Source: Enrichr library Rare Diseases AutoRIF Gene Lists
Set type: genes associated with a disease
Resource: https://amp.pharm.mssm.edu/geneshot/

Genes (113):
- ADM (adrenomedullin)
- AGA (aspartylglucosaminidase)
- AGL (amylo-alpha-1,6-glucosidase and 4-alpha-glucanotransferase)
- AKT1 (AKT serine/threonine kinase 1)
- AKT2 (AKT serine/threonine kinase 2)
- ANG (angiogenin)
- ANKRD11 (ankyrin repeat domain 11)
- ASL (argininosuccinate lyase)
- ATM (ATM serine/threonine kinase)
- ATRX (ATRX chromatin remodeler)
- BAD (BCL2 associated agonist of cell death)
- BDNF (brain derived neurotrophic factor)
- C3 (complement C3)
- C5 (complement C5)
- CA2 (carbonic anhydrase 2)
- CBS (cystathionine beta-synthase)
- CCL2 (C-C motif chemokine ligand 2)
- CCL3 (C-C motif chemokine ligand 3)
- CCR2 (C-C motif chemokine receptor 2)
- CCS (copper chaperone for superoxide dismutase)
- CD1B (CD1b molecule)
- CD28 (CD28 molecule)
- CD4 (CD4 molecule)
- CD52 (CD52 molecule)
- CGA (glycoprotein hormones, alpha polypeptide)
- CHIA (chitinase acidic)
- COIL (coilin)
- CPD (carboxypeptidase D)
- DAO (D-amino acid oxidase)
- DNMT3A (DNA methyltransferase 3 alpha)
- DRD1 (dopamine receptor D1)
- DRD2 (dopamine receptor D2)
- EDN1 (endothelin 1)
- EDNRB (endothelin receptor type B)
- FBN1 (fibrillin 1)
- FBN2 (fibrillin 2)
- FRY (FRY microtubule binding protein)
- GAA (alpha glucosidase)
- GAL (galanin and GMAP prepropeptide)
- GALC (galactosylceramidase)
- GALE (UDP-galactose-4-epimerase)
- GAN (gigaxonin)
- GLA (galactosidase alpha)
- GSC (goosecoid homeobox)
- HAL (histidine ammonia-lyase)
- HBA1 (hemoglobin subunit alpha 1)
- HCRT (hypocretin neuropeptide precursor)
- HLA-A (major histocompatibility complex, class I, A)
- HLA-B (major histocompatibility complex, class I, B)
- HLA-C (major histocompatibility complex, class I, C)
- HLA-DQB1 (major histocompatibility complex, class II, DQ beta 1)
- HLA-DRB1 (major histocompatibility complex, class II, DR beta 1)
- IAPP (islet amyloid polypeptide)
- ICAM1 (intercellular adhesion molecule 1)
- IDE (insulin degrading enzyme)
- IFNG (interferon gamma)
- IL10 (interleukin 10)
- IL1B (interleukin 1 beta)
- KIT (KIT proto-oncogene, receptor tyrosine kinase)
- KRT7 (keratin 7)
- KY (kyphoscoliosis peptidase)
- LSS (lanosterol synthase)
- MAG (myelin associated glycoprotein)
- MAK (male germ cell associated kinase)
- MARCO (macrophage receptor with collagenous structure)
- MIA (MIA SH3 domain containing)
- MITF (melanocyte inducing transcription factor)
- MMUT (methylmalonyl-CoA mutase)
- MOS (MOS proto-oncogene, serine/threonine kinase)
- MSC (musculin)
- MSN (moesin)
- MUSK (muscle associated receptor tyrosine kinase)
- NAV1 (neuron navigator 1)
- NES (nestin)
- NGF (nerve growth factor)
- NODAL (nodal growth differentiation factor)
- NOTO (notochord homeobox)
- NTS (neurotensin)
- OMG (oligodendrocyte myelin glycoprotein)
- OSCAR (osteoclast associated Ig-like receptor)
- PAM (peptidylglycine alpha-amidating monooxygenase)
- PML (PML nuclear body scaffold)
- PMP22 (peripheral myelin protein 22)
- PNN (pinin, desmosome associated protein)
- PNP (purine nucleoside phosphorylase)
- POLE (DNA polymerase epsilon, catalytic subunit)
- POLI (DNA polymerase iota)
- POLK (DNA polymerase kappa)
- POLL (DNA polymerase lambda)
- POR (cytochrome p450 oxidoreductase)
- PRRX1 (paired related homeobox 1)
- PRRX2 (paired related homeobox 2)
- PTS (6-pyruvoyltetrahydropterin synthase)
- REN (renin)
- RICTOR (RPTOR independent companion of MTOR complex 2)
- SCN1A (sodium voltage-gated channel alpha subunit 1)
- SELL (selectin L)
- SFN (stratifin)
- SIGLEC7 (sialic acid binding Ig like lectin 7)
- SLC11A1 (solute carrier family 11 member 1)
- SLC13A5 (solute carrier family 13 member 5)
- SOD1 (superoxide dismutase 1)
- SPR (sepiapterin reductase)
- SRI (sorcin)
- STAT1 (signal transducer and activator of transcription 1)
- STRADA (STE20 related adaptor alpha)
- STS (steroid sulfatase)
- TGFB1 (transforming growth factor beta 1)
- TLR4 (toll like receptor 4)
- TNF (tumor necrosis factor)
- TTPA (alpha tocopherol transfer protein)
- VDR (vitamin D receptor)
- VIP (vasoactive intestinal peptide)
